Organism: Homo sapiens
Source: Harmonizome dataset CCLE Cell Line Gene Expression Profiles
Set type: cell line
Association: gene-cell line associations by differential expression of gene across cell lines
Measurement: gene expression by microarray

High expression (233):
CALCB, FAM3D, KLK10, RPTN, PCCA, COX20, CTNNB1, NDNF, RNPEP, DIO3, MUC1, MT3, LYG1, CXCL3, USF1, LGR6, SUPT4H1, TCTN2, CD46, SCYL3, APPL2, ADAMTS19, BCKDHB, KRT31, RASL11A,
LTB4R2, CYB5D1, ALDH2, MPZL1, ADAR, HNRNPL, DSC2, DNAH10, SNHG28, EFCAB6, SETD4, PIGC, TFB2M, POGK, OPRM1, BMP4, ODAM, PRR9, APH1A, BROX, CCDC24, SREBF1, DNAAF11, AKR1C4, ANKFY1,
SHH, GOLPH3L, COP1, ADAM21, CD300LD-AS1, SH3PXD2B, USP3, PAQR8, PROM1, KRTCAP2, ACBD3, LENG9, SULT1E1, GPATCH2, INSC, IARS2, ZNF354A, VSNL1, DESI2, PFKFB2, RUSF1, FGF3, BRD2, TRMT1L, DISP1,
MT4, LOC100505782, C19orf73, EFNA4, CASP5, SORBS2, DNAI4, UFC1, GPX5, ZNRF3, SAXO5, PAQR6, ADRA2A, DDIT4L, CFAP263, ARV1, TOR1AIP2, RBM34, KLHL12, CCDC40, H2BC9, TBX19, ASIC5, COPA, PLBD1,
KLK7, EPRS1, ZMYND12, PYGO2, SLC6A14, MRPS14, CYP2C9, SAXO1, RAB25, TLR5, HOXB6, LOC100505592, LDHD, GORAB, COL6A5, CAB39L, DEFA5, ABLIM1, NDUFS2, CHST4, SLC5A1, FBXO34, HOXB9, CFAP43, ATP10B,
CERS6, ARF1, KCNJ2-AS1, TDRD6, HSD11B2, LRRC66, PLEKHS1, SDHC, FLVCR1, ATF6, UCK2, KCNK1, CCAR2, OFCC1, AKR1A1, ALDH1L1, LYRM9, GFUS, IL1R2, PTGER2, APLNR, LYPLAL1, IFT172, PRUNE1, BCDIN3D,
LRRTM1, TMEM179B, ACVR2A, KDM5B, SH3BGRL2, JMJD4, UNC13B, ZNF252P, SHISA6, ANGEL2, IL19, MUC6, TMEM62, SNX27, DMBT1, C1orf226, BATF2, KCNV1, NKD1, FUT2, LZTFL1, ASCL2, CATSPER3, DPEP1, COLGALT2,
POLR2J4, ABHD11, DPM3, HOXB3, NSF, C22orf46P, SH3BP5L, DYNLRB2, FGF19, CST1, LOC100127974, FUT3, HOXB8, PTPRU, DCAF8, MSH4, STYXL2, ADH1C, LOC100506289, RETNLB, IP6K2, CIMIP1, FLAD1, QARS, TTC19,
EDAR, CYP4X1, LINC01590, DIO3OS, MIA3, LRP4, SPEF1, AXIN2, STK38L, LOC100505685, PEX11B, ARID4B, MYCL, SLC25A3, GDE1, SLC12A2, CFAP69, MIRLET7BHG, GRHL2, CA1, PPCS, TET2, ADSS2, LOC730102, ATP6V1C2,
DCP1B, PUM1, DCST2, MUCL1, SIRT3, SEL1L, BTBD16, EFNA3

Low expression (167):
SLC25A5, ABCD3, PDGFRB, EPS15L1, SVBP, SNRNP27, OXSM, PFN4, PCDHGB5, ERBIN, CFAP54, CTNNA1, IL17B, ODAPH, ZNF585A, MMRN2, ZNF136, ADAMTS3, ZNF134, MARCHF6, UBA2, SKIC3, SIL1, ZNF211, FAM167A-AS1,
TXNDC9, CBX6, TAF1B, FOXD3, ZNF264, CERK, RNFT1, MPHOSPH9, ZNF548, CLSTN2, MAB21L1, NKG7, CLDN9, PRKD3, CNOT7, MAP3K3, EIF2B3, COLEC12, ZNF513, LINC00410, RECQL, CHM, SOAT1, SPIRE1, KLF10,
GALP, FAP, PDLIM2, LTN1, MRPS33, ZNF383, JAML, PAGE1, RPL13P5, ZNF419, ANXA7, CACNA2D3, VEGFB, FNBP1, MAP7D3, SLIT2-IT1, CACUL1, ZNF614, SEPTIN1, MAP3K12, CYRIA, ZNF100, CCNJL, DYNLRB1, FAM9C,
KDM5C, CCDC88A, MSH2, CBFA2T3, CSRNP1, KTI12, ZNF175, REXO6P, CRNDE, SGPP1, ZNF549, IGF2BP3, CASD1, IFNA5, LAMB4, SYNE3, ARPC1B, LOC643085, ROCK1, PIP4P2, TUT4, DCLK1, FKBP5, ELOC, PLA2G1B,
UGCG, DEGS1, PGF, SOX7, OTP, SEC31A, DMAC2L, CCT4, ZNF551, FKBP10, SSH2, TULP2, INPPL1, SHANK2-AS3, CD247, ZNF304, DCTN3, OR10A5, RIMS1, LOC100499489, ATPSCKMT, CMTM5, CBX5, KCNE4, PDE6H,
APOBEC3F, LOC100507165, PBX3, DAGLB, ZNF416, ZNF85, LOC730236, CTLA4, HYCC1, NRM, CHST14, TUBA4B, CERS1, CD72, POLK, PABPC1L, SCUBE2, HCFC2, PFDN4, SNX4, ST8SIA4, SLC45A1, ZNF512, MAP10, TTBK2,
EHBP1, MAP2K1, MAPK1IP1L, BEND4, DLG4, ST3GAL3, NPY, P2RY10, PRKACA, KLHL40, ZNF701, KATNAL1, TOP6BL, PPP3CC, BCAP29, MYO5A, CTF1

Set: SNU407
cell line derived from large_intestine (Cancer Cell Line Encyclopedia)
